Set: Oxysterol-binding protein
Species: Homo sapiens
Database: Harmonizome dataset InterPro Predicted Protein Domain Annotations
Link: https://www.ebi.ac.uk/interpro/entry/IPR000648
Set type: protein domain
Association: protein-protein domain associations by sequence similarity to domain signatures
Measurement: association by computational motif search

Genes (12):
OSBP, OSBP2, OSBPL10, OSBPL11, OSBPL1A, OSBPL2, OSBPL3, OSBPL5, OSBPL6, OSBPL7, OSBPL8, OSBPL9
